# Bepridil

Organism: Homo sapiens
Source: Harmonizome dataset HMDB Metabolites of Enzymes
Set type: metabolite
Association: protein-metabolite associations by manual literature curation
Measurement: association by literature curation

Genes (11):
CACNA1H, CYP2D6, ABCB1, KCNQ1, ATP1A1, CACNA2D2, CALM1, TNNC1, CACNA1A, PDE1B, PDE1A

Link: http://www.hmdb.ca/metabolites/HMDB15374
